Disease: Severe Chronic Neutropenia
Species: Homo sapiens
Database: Rat Genome Database disease ontology annotations
Identifier: DOID:9001473
Synonyms: benign familial leukopenia; chronic familial neutropenia
Parent terms: is a neutropenia
Evidence codes: ISO sequence orthology

Genes annotated directly (1):
- CSF3R (colony stimulating factor 3 receptor): ISO PMID:9639496
